Phenotype: neutrophil chemotaxis
Species: Danio rerio
Database: ZFIN single-gene phenotypes, by affected structure or process
Description: The directed movement of a neutrophil cell, the most numerous polymorphonuclear leukocyte found in the blood, in response to an external stimulus, usually an infection or wounding.
Identifier: GO:0030593
Parent terms: is a granulocyte chemotaxis; is a neutrophil migration
Aspect: biological process

Genes whose perturbation gives this phenotype (5):
- nsmaf (neutral sphingomyelinase (N-SMase) activation associated factor): (disrupted) i114Tg; zf149Tg + MO1-nsmaf + MO2-nsmaf ZDB-PUB-120718-43
- spint1a (serine peptidase inhibitor, Kunitz type 1 a): (disrupted) spint1a<hi2217Tg/hi2217Tg>; uwm1Tg (AB) ZDB-PUB-070924-4; (increased rate) spint1a<hi2217Tg/hi2217Tg>; uwm1Tg (AB) ZDB-PUB-070924-4
- duox (dual oxidase): (process quality) i114Tg + MO1-duox + MO4-tp53 ZDB-PUB-131112-1
- clint1a (clathrin interactor 1a): (disrupted) WT + MO2-clint1a ZDB-PUB-100702-17
- lta4h (leukotriene A4 hydrolase): (decreased occurrence) i114Tg + MO1-lta4h ZDB-PUB-150115-16
